Organism: Homo sapiens
Source: Harmonizome dataset GO Biological Process Annotations 2025
Set type: biological process
Association: gene-biological process associations from curated gene annotations
Measurement: association by literature curation

Genes (14):
ABHD15, ARID5B, DGAT2, DYRK1B, LRP5, NAMPT, PGRMC2, RORC, SH3PXD2B, SOX8, SPTLC2, VPS13B, XBP1, ZNF516

Gene list: adipose tissue development
The process whose specific outcome is the progression of adipose tissue over time, from its formation to the mature structure. Adipose tissue is specialized tissue that is used to store fat. (Gene Ontology, GO_0060612)
Link: http://amigo.geneontology.org/amigo/term/GO:0060612
